Organism: Homo sapiens
Source: ChEA3 tissue library, brain
Content: genes co-expressed with the factor in samples of this tissue

Co-expressed genes (300):
PTPRS, UBR4, KIF21B, AFDN, DDX17, VANGL2, DCHS1, IGSF3, PRRC2B, DPYSL3, DYNC1H1, GOLGA2P7, CHD3, AFF4, NUMA1, ZMIZ1, CACNA1H, GPC2, CELSR3, GTF2I, ZNF445, SBK1, NEO1, KIDINS220, DPYSL5,
KDM6B, KMT2D, LDB1, WASH5P, CTNND1, PLXNA1, ZKSCAN8, EFNA2, TRIO, MED13L, ARID1A, SRRM2, CHD6, TUBB2B, MAGED4, CEP170, CRACD, ZNF532, MAGED4B, CACNG4, TTYH3, RAI1, SRCAP, SETD5, AGRN,
KIF1B, NCAM1, EIF4G2, YLPM1, ACACA, ALMS1, DOT1L, NSD2, LLGL1, PANK3, SPEN, TNRC18, EP300, HUWE1, CHD8, CLASP1, UBR5, WDFY3, PRRC2A, ST8SIA2, TUBB, NSD3, EEF2, SMARCC2, LRRN1,
RBFOX2, RP11-206L10.2, CHD2, IGLON5, TUBB3, ARHGAP35, FARP1, CRMP1, NF1, KIAA1549, FNBP1L, THSD7A, PLCG1, DLG5, CELSR2, TRIM28, DDX6, TRRAP, MACF1, CDH24, WDR27, MAP6, BAG6, RERE, NYNRIN,
DCC, SLC35E2B, PLPPR3, AKT3, NAV2, KAT6A, FBN3, TET3, MN1, SCRT2, HERC1, DBN1, HECTD4, SPAG9, ROBO1, ZFTA, GMIP, LRP8, AFAP1, TRIP12, TENM3, MAP4K4, SRGAP3, CHD4, TTC3,
NOVA2, PBX1, H1-0, ADAMTS7, HERC2, TMEM178B, MED12, CAMSAP1, GSK3B, DCAF7, RGMB, WDR6, FAT1, UBAP2L, GNG2, ARHGAP21, ADAMTS10, MEIS2, IGF1R, FAT4, ILF3, UBA1, SLC4A8, XPR1, PLXNB2,
ZBTB12, RBM33, SMG1, NBEA, SPTAN1, CELF3, ZNF697, MTMR3, MARCHF4, OBSCN, TBC1D16, SEC16A, PCNX1, NOTCH1, SYNGAP1, SMPD3, SLC34A3, NR2C2, EIF4B, ZNF618, SIPA1L2, TAOK1, SETBP1, CICP14, CDHR5,
FADS2, POLR2A, TANC2, MAP2, APC2, CPSF1, BIRC6, TOP2B, WDR82, TCAF1, ADGRL2, ADGRL3, MED13, CRB2, INTS3, DAPK1, AFF2, MMP15, SREBF2, MAB21L2, SLC25A29, AL034550.1, ZNF462, RBM5, PHF21B,
BLTP2, TCF20, TNIK, BTAF1, PEG10, LTBP4, KDM3B, PLXNA3, DACT1, DISP3, KMT2A, ZDBF2, RP3-403A15.5, CNOT12, ZNF608, MATCAP1, ZNF664, MYO9B, CSPG4P10, BIVM-ERCC5, MTCL2, SCN3A, UTRN, GRIN2D, ANKRD50,
MPDZ, EEF1G, STRN4, SMG1P3, RP11-797H7.1, DDR1, VCAN, SCAF8, KDM5C, MIB1, CSRNP3, STOX2, NFAT5, EXOC7, EP400, NES, NSD1, GTF2IP4, TRIM67, GCN1, HTT, VASH1, PARP6, FAT3, IFT140,
EBF3, MAB21L1, KIF26A, SMARCA4, CREBBP, ARHGEF12, HNRNPUL2-BSCL2, SELENON, SMG1P1, PTPRF, MYH10, FRMD4A, MAPK8, PDE4D, OGA, CSDE1, SDK1, MYT1, FASN, USP9X, HYDIN, NONO, ISLR2, BCOR, ABL1,
SEPTIN3, SRC, KMT2E, IPO7, KMT2C, BACH2, UGGT1, SEMA6C, VPS13D, ZNF704, LMBR1L, CUL7, TRO, KDM5B, RAVER1, CACHD1, ASXL1, TMEFF1, CCNL2, ARHGAP33, SFPQ, DDX39B, YEATS2, NOTCH3, KDM1A

Transcription factor: ZNF609 (zinc finger protein 609)
